Hepatitis C virus (isolate EUH1480): curated Gene Ontology annotations
Source: UniProt-GOA
Evidence codes: ISS sequence or structural similarity

host cell cytoplasm (cellular component, GO:0030430)
- O39928 (Genome polyprotein): located in, ISS

host cell endoplasmic reticulum membrane (cellular component, GO:0044167)
- O39928: located in, ISS

host cell lipid droplet (cellular component, GO:0044186)
- O39928: located in, ISS

host cell mitochondrial membrane (cellular component, GO:0044191)
- O39928: located in, ISS

host cell mitochondrion (cellular component, GO:0033650)
- O39928: located in, ISS

host cell nucleus (cellular component, GO:0042025)
- O39928: located in, ISS

host cell plasma membrane (cellular component, GO:0020002)
- O39928: located in, ISS

ATP hydrolysis activity (molecular function, GO:0016887)
- O39928: enables, ISS

ribonucleoside triphosphate phosphatase activity (molecular function, GO:0017111)
- O39928: enables, ISS
